Organism: Rattus norvegicus
Source: Rat Genome Database disease ontology annotations
Evidence codes: IEP expression pattern; IMP mutant phenotype

Genes annotated directly (2):
- Ngf (nerve growth factor): IEP PMID:17667845
- Ntrk1 (neurotrophic receptor tyrosine kinase 1): IMP PMID:21719352

Further genes annotated to more specific terms (1):
- Fcgr3a (Fc gamma receptor 3A)

Disease: myofascial pain syndrome
Muscular pain in numerous body regions that can be reproduced by pressure on TRIGGER POINTS, localized hardenings in skeletal muscle tissue. Pain is referred to a location distant from the trigger points. A prime example is the TEMPOROMANDIBULAR JOINT DYSFUNCTION SYNDROME.
Identifier: DOID:431
Synonyms: myofascial pain syndromes; Myofascial Trigger Point Pain
Parent terms: is a muscular disease; is a syndrome; is a myopathy
Child terms with annotated genes: Temporomandibular Joint Dysfunction Syndrome (1)
